Organism: Homo sapiens
Source: Harmonizome dataset WikiPathways Pathways 2024
Set type: pathway
Association: protein-pathway associations from curated pathways
Measurement: association by literature curation

Genes (31):
AP2A2, GABRA5, GPHN, GABRD, GABRA2, GABRB3, GABRA3, GABRE, AP2B1, AP2M1, GABRB1, GABRA6, GABBR2, GAD2, GABRA4, GABRG1, SLC6A11, GABBR1, GAD1, GABRG2, GABRQ, ABAT, AP2A1, SLC6A1, GABRA1,
AP2S1, GABRP, GABRG3, SLC32A1, ALDH9A1, GABRB2

Gene list: GABA receptor signaling
Link: https://www.wikipathways.org/pathways/WP4159.html
